Organism: Caenorhabditis elegans
Source: WormEnrichr library GO Biological Process AutoRIF Predicted zscore
Set type: genes predicted for the term from their co-expression with genes already linked to it

Genes (200):
Y39G10AR.11, F33G12.6, bam-2, dep-1, daf-19, zag-1, jnk-1, lgl-1, daf-1, R04E5.8, cls-3, sax-7, T04C9.1, nsf-1, gogo-1, csk-1, unc-44, let-526, Y64G10A.7, unc-2, egl-27, jac-1, ebax-1, spk-1, Y73F8A.5,
lin-59, pqn-80, rga-9, lrch-1, sqst-1, unc-18, pac-1, C16H3.3, K10C3.4, ephx-1, F47G4.4, rig-1, aex-3, cnt-2, cam-1, toe-4, nhl-2, snrp-200, F46H5.4, gei-8, unc-51, rbc-1, ptp-1, dpy-21, magi-1,
dpy-27, osg-1, sam-10, madd-2, wnk-1, rbf-1, pis-1, tol-1, H11E01.3, crb-1, phkb-1, par-1, pqn-87, sup-37, set-19, hecd-1, ten-1, ced-11, rpi-2, coh-1, elks-1, pkn-1, spc-1, ZK287.1, unc-79,
rin-1, egl-30, C29H12.6, klc-2, ptrg-1, syd-1, che-3, zfp-1, ehs-1, toca-1, unc-5, unc-16, apa-2, sup-12, unc-34, rbc-2, Y50D7A.8, dip-2, nosr-1, ceh-48, unc-73, anoh-2, unc-70, dlg-1, cbp-1,
rho-1, zfh-2, sad-1, T28D6.4, dys-1, vab-1, chd-3, baz-2, ceh-20, gex-2, smp-1, jmjd-3.1, unc-84, efn-4, plx-2, syg-2, ddr-2, nlr-1, sma-9, gei-4, K09F5.6, jip-1, ben-1, chd-7, let-711,
mig-10, ncl-1, max-1, sax-3, mrck-1, lat-1, pqn-41, lst-6, fmi-1, Y54G2A.26, set-16, ptp-3, syd-2, afd-1, C06B8.7, F26F12.3, igcm-3, frl-1, F07C6.4, hst-3.2, ddr-1, gpb-1, mig-38, apb-1, mel-11,
lron-11, rpm-1, grk-1, F20C5.6, miz-1, nhl-3, zoo-1, adm-2, mapk-15, tub-2, shn-1, slo-1, hmp-1, nrx-1, ctbp-1, bug-1, mig-39, ssl-1, cyk-1, F10E7.9, B0198.3, hlb-1, syg-1, wdfy-3, unc-26,
mab-20, Y75B8A.13, grdn-1, osm-1, cpna-5, fmil-1, ama-1, ldb-1, ncam-1, epc-1, vps-50, Y43F8C.3, plx-1, W03G11.4, unc-53, vab-3, F28E10.1, lin-17, hmr-1, kal-1, cey-1, dgn-1, unc-33, din-1, F38B6.6

Gene list: protein depolymerization (GO:0051261)
